Organism: Mus musculus
Source: Gene Ontology annotations
Aspect: biological process
Evidence codes: IMP mutant phenotype

Genes annotated directly (1):
- Krt13 (keratin 13): involved in, IMP PMID:32758484

Further genes annotated to more specific terms (24):
- Ang (angiogenin, ribonuclease, RNase A family, 5)
- Ang2 (angiogenin, ribonuclease A family, member 2)
- Ang3 (angiogenin, ribonuclease A family, member 3)
- Ang4 (angiogenin, ribonuclease A family, member 4)
- Ang5 (angiogenin, ribonuclease A family, member 5)
- Ang6 (angiogenin, ribonuclease A family, member 6)
- Ddx3x (DEAD box helicase 3, X-linked)
- Dnajc3 (DnaJ heat shock protein family (Hsp40) member C3)
- Eif2ak3 (eukaryotic translation initiation factor 2 alpha kinase 3)
- Eif2ak4 (eukaryotic translation initiation factor 2 alpha kinase 4)
- Eif2s1 (eukaryotic translation initiation factor 2, subunit 1 alpha)
- Eif4g1 (eukaryotic translation initiation factor 4, gamma 1)
- Gm58354 (predicted gene, 58354)
- Impact (impact, RWD domain protein)
- Map3k20 (mitogen-activated protein kinase kinase kinase 20)
- Nck1 (non-catalytic region of tyrosine kinase adaptor protein 1)
- Nck2 (non-catalytic region of tyrosine kinase adaptor protein 2)
- Plxnb2 (plexin B2)
- Pml (promyelocytic leukemia)
- Ppp1r15a (protein phosphatase 1, regulatory subunit 15A)
- Prkch (protein kinase C, eta)
- Rbm4 (RNA binding motif protein 4)
- Rnh1 (ribonuclease/angiogenin inhibitor 1)
- Sesn2 (sestrin 2)

GO term: regulation of translation in response to stress
Modulation of the frequency, rate or extent of translation as a result of a stimulus indicating the organism is under stress. The stress is usually, but not necessarily, exogenous (e.g. temperature, humidity, ionizing radiation).
Identifier: GO:0043555
Synonyms: translational stress response
Parent terms: is a regulation of translation; part of cellular response to stress
Child terms with annotated genes: negative regulation of translation in response to stress (14); positive regulation of translation in response to stress (8); regulation of translation in response to endoplasmic reticulum stress (10); regulation of translational initiation in response to stress (9); regulation of cytoplasmic translation in response to stress (2)
